# hsa04012 ErbB signaling pathway

Organism: Homo sapiens
Source: miEAA, miRWalk Pathways mature

microRNAs (190):
hsa-miR-27a-3p hsa-miR-199a-3p hsa-miR-138-5p hsa-miR-345-5p hsa-miR-484 hsa-miR-18a-3p hsa-miR-99a-5p hsa-miR-193a-3p hsa-miR-24-2-5p hsa-miR-326 hsa-miR-519c-3p hsa-miR-423-5p hsa-miR-149-3p hsa-miR-342-3p hsa-let-7b-5p hsa-miR-744-3p hsa-miR-572 hsa-miR-92b-3p hsa-miR-363-3p hsa-miR-29b-3p hsa-miR-34b-5p hsa-miR-657 hsa-miR-26a-5p hsa-miR-192-5p hsa-miR-191-5p
hsa-miR-299-5p hsa-miR-185-5p hsa-miR-302b-3p hsa-miR-505-5p hsa-miR-107 hsa-miR-193b-5p hsa-miR-942-5p hsa-miR-144-3p hsa-miR-141-3p hsa-miR-20a-5p hsa-miR-769-5p hsa-miR-519b-3p hsa-miR-1229-3p hsa-miR-654-3p hsa-miR-372-3p hsa-miR-378a-5p hsa-miR-135a-5p hsa-miR-93-5p hsa-miR-106b-3p hsa-miR-190a-5p hsa-miR-100-5p hsa-miR-32-5p hsa-miR-208a-3p hsa-miR-200a-3p hsa-miR-22-3p
hsa-miR-542-5p hsa-miR-497-5p hsa-miR-128-3p hsa-let-7g-5p hsa-miR-29c-3p hsa-miR-375-3p hsa-miR-222-3p hsa-miR-19a-3p hsa-miR-1296-5p hsa-miR-25-3p hsa-miR-519d-3p hsa-miR-33a-5p hsa-miR-421 hsa-miR-214-3p hsa-miR-92a-3p hsa-miR-17-3p hsa-miR-196a-5p hsa-miR-10a-5p hsa-miR-30b-5p hsa-miR-376a-3p hsa-miR-140-3p hsa-miR-26b-5p hsa-miR-133a-3p hsa-miR-24-3p hsa-miR-106a-5p
hsa-miR-106b-5p hsa-miR-449c-5p hsa-miR-766-3p hsa-miR-181d-5p hsa-miR-149-5p hsa-miR-129-1-3p hsa-miR-615-3p hsa-miR-302d-3p hsa-miR-34a-5p hsa-miR-331-3p hsa-miR-146b-5p hsa-miR-93-3p hsa-let-7a-5p hsa-let-7c hsa-let-7f-5p hsa-miR-20b-5p hsa-miR-34c-5p hsa-miR-194-5p hsa-miR-16-5p hsa-miR-423-3p hsa-miR-126-3p hsa-miR-21-5p hsa-miR-101-3p hsa-miR-298 hsa-miR-30a-5p
hsa-miR-320b hsa-miR-451a hsa-miR-877-5p hsa-miR-519a-3p hsa-miR-548d-3p hsa-miR-17-5p hsa-miR-152-3p hsa-miR-208b-3p hsa-miR-301b-3p hsa-miR-505-3p hsa-miR-181c-5p hsa-miR-424-5p hsa-miR-148a-3p hsa-miR-1260b hsa-miR-27b-3p hsa-miR-7-5p hsa-miR-30c-5p hsa-miR-1-3p hsa-miR-23b-3p hsa-miR-217-5p hsa-miR-143-3p hsa-miR-182-5p hsa-miR-124-3p hsa-miR-425-5p hsa-miR-184
hsa-miR-320a-3p hsa-miR-221-3p hsa-miR-10b-5p hsa-miR-199b-5p hsa-miR-34b-3p hsa-miR-28-5p hsa-miR-330-5p hsa-miR-204-5p hsa-miR-378a-3p hsa-miR-324-3p hsa-miR-133b hsa-miR-520a-3p hsa-miR-218-5p hsa-miR-98-5p hsa-miR-483-5p hsa-miR-324-5p hsa-miR-215-5p hsa-miR-346 hsa-miR-744-5p hsa-miR-146a-5p hsa-miR-302a-3p hsa-miR-302c-3p hsa-miR-377-3p hsa-miR-186-5p hsa-miR-181b-5p
hsa-miR-155-5p hsa-miR-148b-3p hsa-miR-181a-5p hsa-miR-203a-3p hsa-miR-515-3p hsa-miR-132-3p hsa-miR-15a-5p hsa-miR-503-5p hsa-miR-219a-5p hsa-miR-205-5p hsa-miR-99b-5p hsa-miR-125a-5p hsa-miR-519e-3p hsa-miR-639 hsa-miR-199a-5p hsa-let-7c-5p hsa-miR-122-5p hsa-miR-96-5p hsa-miR-520h hsa-miR-429 hsa-miR-708-5p hsa-miR-296-5p hsa-miR-200b-3p hsa-miR-1914-3p hsa-miR-296-3p
hsa-miR-559 hsa-miR-500a-3p hsa-miR-193b-3p hsa-miR-335-5p hsa-miR-15b-5p hsa-miR-145-5p hsa-miR-103a-3p hsa-miR-622 hsa-miR-433-3p hsa-miR-200c-3p hsa-miR-29a-3p hsa-miR-877-3p hsa-miR-125b-5p hsa-let-7e-5p hsa-miR-520b-3p
